Transcription factor: SOX21 (SRY-box transcription factor 21)
Species: Homo sapiens
Database: ChEA3 tissue library, innate immunity
Content: genes co-expressed with the factor in samples of this tissue

Co-expressed genes (300):
GLI2, PLXNA2, NRCAM, DKK3, CDH4, IL17RD, SALL2, GBX2, DAB2IP, DCLK2, SOX2, TSPAN11, FMN2, WASF3, CACNG4, LYPD1, TAFA5, SDK1, CORO2B, GFRA1, CELSR2, CNTFR, PBX1, DCLK1, MCC,
GRIK5, ADGRB2, SEMA6D, ZNF853, ADGRL2, ZNF423, SORBS2, CACNG7, ARK2C, POU3F3, PCDHGB6, NSG1, RAB6B, ANK2, ZIC4, BOC, JAM2, DDR1, DPYSL5, GPRC5B, CRMP1, SLC1A2, LRRC4B, CNR1, FAM171A2,
DCHS1, NELL2, FBXL7, PTPRD, SYT13, SORBS1, APC2, SLAIN1, SEMA5B, STOX2, MEGF10, PAX3, LRP4, LRRC55, MEX3A, PTPRF, INHBB, SYT11, KIF1A, CSPG5, SRGAP3, SORCS2, TMEM59L, AGAP1, FAM167A,
FRRS1L, NLGN4X, GOLGA2P7, DNER, RHOBTB3, KIF3C, JPH4, SV2A, ITGB4, B4GALNT4, PGAP4, SBK1, NLGN2, SLIT1, CLIP3, RGMA, MAPK8IP1, DENND2A, PNMA2, ZNF532, MN1, L1CAM, DLG5, PAM, C14orf132,
DZIP1, SLC22A23, ZIC1, MOXD1, BSN, NELL1, CTNND2, DAB1, DPYSL3, VANGL2, SEPTIN3, ELMOD1, SLC22A17, KIF5C, PIP4K2B, EFNB3, PTPRN2, BCL9, MAPT, VAT1L, GPM6A, ABI2, PNMA8A, PTPRZ1, KIF5A,
IGDCC4, TUBB2B, KIAA1549, GPRASP2, CADM4, TRIM67, RGS8, NDFIP1, NKAIN1, MAPK4, ST8SIA2, AP2B1, PCDHB2, SGCE, MAGI1, SEMA6A, PXDNL, DPP10, ACSS3, ADCYAP1R1, ARHGAP21, MLLT11, CPE, NOVA2, KIAA1549L,
OLFM1, ECE1, GNAO1, FYN, DPYSL4, PALM, BRSK1, ELFN1, MYH10, CNTNAP2, TRIM9, ADCY1, PLPPR1, WSCD1, LRP2, ABAT, RND2, KCNQ2, PSRC1, SMO, WNK2, UBE2QL1, TJP1, B3GAT1, CRB2,
FGFR1, PARD3, USP22, TTC3, TSPAN18, LDB2, BRINP3, ABCA3, SOX1, PRRC2B, ATCAY, PCDH18, BRSK2, MAGED4, NAP1L3, TMEM200C, ADCY5, SCN3B, PCSK1N, CHST10, APBA2, POU3F2, CLSTN3, SEPTIN5, NPAS3,
ADCYAP1, KAZN, NFIX, NRXN2, CADM2, CADM3, CD24, NAV2, SMIM10L2A, MAPK10, PROM1, GLI3, ZNF536, SOBP, GRIA1, PPP2R2B, LMX1B, CASTOR3P, CPLX2, IRX2, FEZ1, LRATD1, EPB41L4B, NCKAP1, TUB,
NFASC, MCF2L, SHROOM3, ARNT2, ARHGAP35, ZIC3, MAP6, WWTR1, SOX9, ARHGEF25, DISP3, WNT3, ISLR2, FAM171B, SNCAIP, CACHD1, CHL1, ROBO1, CHN1, TSPYL4, KLHDC8A, SMARCA1, HEPH, PRR36, TTC9,
PCDH7, TUSC3, PIANP, RBFOX2, SYT1, STMN3, TCAF1, EN2, NINL, NOVA1, IFT140, LIMCH1, CNN3, B4GAT1, TFAP2B, ZNF521, CELSR3, FNBP1L, PODXL, PSD2, PDE9A, PLXNB3, APLP1, NDRG4, EFNB2,
SPTBN1, CNTN4, XKR7, ANTXR1, ATP1A2, MARK1, GPM6B, MORN4, KCNIP1, RP5-1187M17.10, TMEM132D, KCTD3, PCDH8, CBX1, FZD3, NFATC4, SNAP25, TMEM108, GABRQ, DLG3, ATP1A3, ZNF436, ABCA8, SLC17A6, SGCB
